host-mediated perturbation of viral genome replication
Macaca mulatta, Gene Ontology annotations

A process in which a host organism alters or subverts viral genome replication.

Identifier: GO:0044827
Synonyms: modulation by host of viral genome replication; regulation by host of viral genome reproduction
Parent terms: is a host-mediated perturbation of viral process
Child terms with annotated genes: host-mediated activation of viral genome replication (8)
Aspect: biological process
Evidence codes: IEA electronic annotation

Genes annotated directly (2):
- NUCKS1 (nuclear casein kinase and cyclin dependent kinase substrate 1): involved in, IEA
- IFI27 (interferon alpha inducible protein 27): involved in, IEA

Further genes annotated to more specific terms (7):
- VAPA (VAMP associated protein A)
- PPIB (peptidylprolyl isomerase B)
- ZFYVE1 (zinc finger FYVE-type containing 1)
- PIK3C3 (phosphatidylinositol 3-kinase catalytic subunit type 3)
- TBC1D20 (TBC1 domain family member 20)
- VAPB (VAMP associated protein B and C)
- YTHDC2 (YTH N6-methyladenosine RNA binding protein C2)
